Organism: Homo sapiens
Source: DisGeNET, all sources
Class: Disease or Syndrome

Score 0.3 or more (2):
ALPL P2RX7

Score 0.1 to 0.3 (8):
- ALPP (alkaline phosphatase, placental)
- ATHS (atherosclerosis susceptibility (lipoprotein associated))
- SLPI (secretory leukocyte peptidase inhibitor)
- CCL27 (C-C motif chemokine ligand 27)
- ATRNL1 (attractin like 1)
- PDLIM3 (PDZ and LIM domain 3)
- NAT10 (N-acetyltransferase 10)
- ASRGL1 (asparaginase and isoaspartyl peptidase 1)

Score below 0.1, mostly text-mined (17):
PLP1 PTHLH PRDX5 PDXP ALDH7A1 BGLAP CACNA1F RUNX2 CP DLX3 FGFR3 LRP6 MYBPC1 SFTPB TNFSF11 PLPBP PIGT

Disease: Hypophosphatasia
UMLS: C0020630
